U6 snRNA 2'-O-ribose methyltransferase activity
Schizosaccharomyces pombe, Gene Ontology annotations

Catalysis of the reaction: S-adenosyl-L-methionine + U6 snRNA = S-adenosyl-L-homocysteine + U6 containing a 3'-terminal 2'-O-methylnucleotide + H+.

Identifier: GO:0180021
Parent terms: is a small RNA 2'-O-ribose methyltransferase activity
Aspect: molecular function
Evidence codes: ISO sequence orthology

Genes annotated directly (1):
- fib1 (fibrillarin): enables, ISO (part of snoRNA guided rRNA 2'-O-methylation)
